Organism: Saccharomyces cerevisiae S288C
Source: Gene Ontology annotations
Aspect: biological process
Evidence codes: IMP mutant phenotype; NAS non-traceable author statement

Genes annotated directly (7):
- CHL4 (Chl4p): involved in, IMP PMID:19730685
- ECO1 (Eco1p): acts upstream of or within, IMP PMID:35103590
- IML3 (Iml3p): involved in, IMP PMID:19730685
- IRR1 (cohesin subunit IRR1): involved in, NAS PMID:20230747
- REC8 (Rec8p): involved in, NAS PMID:20230747
- SMC1 (cohesin subunit SMC1): involved in, NAS PMID:20230747
- SMC3 (cohesin subunit SMC3): involved in, NAS PMID:20230747

Complexes and other annotated entities (1):
- Nuclear meiotic cohesin complex: involved in, NAS PMID:20230747

GO term: establishment of meiotic sister chromatid cohesion
The process in which the sister chromatids of a replicated chromosome become joined along the entire length of the chromosome during S phase during a meiotic cell cycle.
Identifier: GO:0034089
Parent terms: is a establishment of sister chromatid cohesion; part of meiotic sister chromatid cohesion
